# layer 6 of ERCx

Organism: Mus musculus
Source: Enrichr library Allen Brain Atlas
Set type: genes expressed above or below the brain average in a brain structure
Resource: http://www.brain-map.org/

Up-regulated or higher (301):
Tmem247, Patz1, Pde6d, Edar, Stx11, Ccl5, H13, Usp10, Ubiad1, Zbtb34, Astl, Zbtb10, Anks3, Xab2, Ypel1, Mindy4, Coq4, Cpsf4, Skic8, Ankrd42, Gpr61, Fsd1l, C1ORF64, Cebpa, Abtb1,
Spink5, Grpr, Lrwd1, Trim56, Mmrn2, Polq, Mcm5, Bnip3l, Cyp1a1, Pias4, Hif1a, Rbck1, Sgcz, Gosr1, Dsg2, Trps1, Rgs3, Tbl1x, KIAA0101, Spata24, Ptx3, Tfpt, Zfp366, Bend7, Rnf130,
ZNF648, Cnnm3, Tarm1, Wwtr1, Ptcra, LTO1, Yme1l1, Zc3h14, Gdf5, Nmur2, Slc16a5, Nr4a2, Topors, Fgr, Ddx54, Megf8, Myct1, Baz2a, Cpped1, Cobll1, Cd44, Vezf1, Rai14, Thra, Pak2,
Pth2r, Wnt9a, Dnaja1, Cdca2, Fdft1, Prpf39, C4ORF33, Cd68, Slc35a4, Pim2, Ager, Sfrp4, Rxfp1, Grin2d, Xirp2, Prkcsh, Vsig8, Rab43, Ift172, Snx5, Maco1, Tgfb3, Gstm2, Artn, Crim1,
Hoxd8, Ppp1r15b, Sp4, Snx24, Zfp583, Fkrp, Fbxl6, Espl1, Clec1b, Marchf4, Nudcd3, Lima1, Adam7, Zbtb40, Letm2, Dhrs1, C9ORF114, Dcbld2, Gpkow, Zfp64, Chek1, Col4a3, Adcy6, Usp13, Ercc4,
Dr1, Trarg1, Eed, Erap1, Lhfpl1, Akirin1, Cul5, Pde11a, Ctsg, Ptprg, Ros1, Man1b1, Wdr33, Arid4b, Zfp512, Ccn2, Nudt14, Pik3ap1, Ptpn6, Nos3, C17ORF58, Cldn9, Fstl3, Fbrs, Anapc7,
Lyar, Btla, Hic1, ZNF280B, Cdh2, Dcn, Birc2, Mapk14, Abhd16a, Dnajb12, Pard3b, Ntsr1, Mdfic, Aven, Isg15, Entr1, Clrn3, C1ORF116, Ptf1a, Xpc, Prr23a1, Fbf1, Hsh2d, Zhx3, Mcm7,
ZNF226, Slc9a4, Cyp8b1, Sec16a, Glis1, Tut1, Garin5a, Slc30a4, Taf9, Cr1l, Xcl1, Ttll1, Cdh20, Esrp1, PIH1D3, Cd6, Fancg, Hoxc11, Os9, Efl1, Tmem100, Cxxc4, Chek2, Dzip3, Tspan32,
Men1, Slc44a2, Podnl1, Fam120a, Samd4b, Churc1, Txndc15, Prdm10, Mecp2, Cnih3, Ptpn9, Rnft2, Gpr21, Pcf11, P2ry6, Slx4, Grp, Gimap8, Plin2, Adgrg2, Prpf38a, Ttll9, Glod4, Tbcd, Gabpb2,
Hc, Vkorc1l1, Aipl1, Higd1b, Ccdc39, Usp53, Gpr161, Mdc1, Rbm14, Cpt1c, Ebna1bp2, Bmp4, Washc3, Hnrnpul2, Vps37a, Uimc1, Ckap2, Ssh1, Ptges3l, Bnip1, Bmal2, Senp8, Luzp2, Cd300lb, Rhbdf1,
Ihh, Aacs, Ftsj3, Srms, Ctdp1, Mkln1, C16ORF92, Ppp6c, Plxdc2, Lrrc32, Vma12, Aph1a, Lrfn4, Srp14, Twist2, Cd1d1, Tfdp1, Ldaf1, Slc17a4, Atp10a, Rpl3l, C4ORF26, Eeig1, Siglecg, Slc5a2,
Ets1, Cdkn2b, Nfatc3, Selplg, Jag2, Fam149b, Myo3b, Dbt, Ccdc148, Gtf2h4, CALML5, Mob1a, Wrap53, Trpc5, Foxn2, Llgl2, Capza3, Birc7, Mamstr, Lcp1, ZNF397, Crk, Ocrl, Brd7, Gmpr2,
Slc34a2

Down-regulated or lower (300):
Slc4a9, Tmem215, Usp42, Il4i1, Tex11, Cd8b1, Atpsckmt, Clec14a, Slc25a46, Gpr139, Col1a1, Slc35e1, Fbxo28, Anxa1, Aldh1l1, Sv2c, C3ORF20, Lrrtm2, Trmu, C10ORF10, Slc25a24, Bean1, Rab3il1, Slc25a15, Cenpn,
Ston2, Tnfsf14, C20ORF173, Golph3l, Ahcy, Zfp69, Slc15a5, Slc39a12, Arhgef40, Prc1, Actbl2, Ppp4r1, Rbl2, Rhbdd2, Trim31, Gli1, Ing1, Nfib, C9ORF152, Itga2, Plod1, Polr2b, Dhrs13, C11ORF65, Clec5a,
Acyp2, Ufc1, Nop10, Hvcn1, Ier3ip1, Amtn, Ppih, Chrne, Slc5a9, Musk, Ckap2l, Sfswap, Macrod1, Aldh9a1, Trnt1, Zfp775, Rec8, Klrd1, Dsp, Gls, Lpo, Timp1, C14ORF119, Ddc, Prrx2,
Mael, Gpx1, Zfhx3, Txndc8, Cep63, Inpp5a, Kcne3, Zswim1, Ebf3, Chst3, Slc34a1, Pxk, Lgals3bp, Itgb1, Lif, Scg2, Haus1, Pcyt1a, ZNF566, Isl1, Loxl4, Adgrb3, Nbas, Ermp1, Ninj2,
Krt81, Hadhb, CYP4F8, Plin4, Mpzl3, GZMH, C3ORF52, Ttpa, Cfh, H3c8, Plekhg6, Lingo4, Atad5, Recql5, Krcc1, Tmx3, P2rx6, Fibp, Ctdsp2, Vwf, Hapln2, Zfp560, Prkab1, Slc6a2, Cd247,
Prpsap2, Vwce, Gtf3a, Plp2, Rarres2, Fam169a, Telo2, Cep120, Fscn3, Pld5, Klhl8, Ccno, Cryba2, Bpnt2, Ncoa4, Syngr4, Srd5a2, Adam20, Ltbp3, Palb2, C11ORF88, Foxi3, Glb1l, Tex261, C8ORF58,
Lamp2, Fgf20, Tmco1, Rbm27, Spata3, Prss41, FAM127A, Rhoc, C20ORF141, Dclre1b, Hmgcll1, Fam3b, Dgka, Rab8a, Rrm2b, Sall4, Sdcbp2, Zfp276, Sufu, Inhbc, Trim50, Zbtb5, Fabp4, Pax2, Dynlt2b,
Pex3, Plaat1, Ddx52, Nfatc1, Ublcp1, Rab13, Pex7, Tktl1, Msi1, STRA13, C17ORF99, Sfr1, Or51s1, Adgrf4, Zfp579, Cd93, Cyp51, Tor1b, Itm2a, Cd82, ZNF567, Ptar1, Pank2, Or6f1, Esco2,
Ankdd1b, Slc9a8, Hyal4, Tor1a, Fchsd1, Slc7a10, Kif17, Rai1, Tmem45a, Tomm20, Glra1, OR3A3, Rpe65, Tead1, Micall2, Gip, Cldn10, Gpat3, Rasl11a, Them5, Hormad1, Tespa1, Glp1r, Scrt2, Fastkd3,
Nog, Pknox1, Ap2a1, Vwa5a, Blvrb, Tmem185b, Tom1, Cmtm8, Cyp1b1, S100a3, Ppie, ZNF251, Higd1a, Idh2, Cmpk2, Fxyd4, Or1m1, Chd7, Auh, Trim9, Uck2, Cpsf1, Marchf3, Wdfy4, Adgre5,
Dlec1, Tnfsf18, Csrp2, Dnmt3b, Pde6b, Golgb1, Dek, Fkbp9, Mrgprg, Klk6, Teddm1a, Rtl3, Med8, Arrdc5, Paqr6, Krt31, ZNF205, Mei4, Trim14, Mmp3, Pcolce2, Zfhx4, Srebf1, Nipa2, Nrip2,
Pcbd1, Pkd1l2, OR51T1, Il1r2, Gpha2, Morn2, Angpt4, Krtdap, Hacl1, Nup58, Arl9, Igf2bp1, Klhl32, C16ORF52, Phox2a, Uts2, Dnajc5b, Ttc16, Ranbp6, Avil, Aspn, Odf4, Nt5c3, Ntn4, Cma1
